Organism: Homo sapiens
Source: Harmonizome dataset TargetScan Predicted Nonconserved microRNA Targets
Set type: microRNA
Association: target gene-microRNA associations predicted using nonconserved miRNA seed sequences
Measurement: association by computational motif search

Genes (592):
NDNF, MCF2L2, CYTIP, PCDHA1, BMP2K, METTL21A, EXOSC5, PRKCH, SLC9C1, SCAND3, AMELX, PBLD, SH3GL3, OSMR, KLHL2, DCTN6, GOLPH3, AKR7L, CFDP1, SMIM13, DOCK7, LHFPL6, SHTN1, TMEM41B, COX7A2,
SLITRK4, SLCO1C1, CD36, TBC1D8, CKAP2, DSC3, ACOX3, COMMD10, UBE2D1, ANKRA2, TAF7, GKAP1, CNTLN, DNAJB9, RNF180, PPP1R1C, NENF, ST6GALNAC3, ASTN2, EPCIP, EML1, CD38, TMPRSS11A, ABLIM2, TYRP1,
HMGB2, PDE5A, PRMT2, GPN3, KRTAP4-7, MKRN1, PTDSS1, IL12A, NBR1, CHIT1, CD5L, PRR27, MTRF1L, ABCB5, KCNK1, SH3BGRL2, HBS1L, CMBL, NPY5R, NAP1L2, CCDC150, RNF128, TUBGCP3, FILIP1L, BTBD1,
SOX17, POLR2F, KRT10, PDZD9, MED7, ALPK1, TMEM71, SYNJ2, ANO5, MS4A14, TIPIN, SP100, TMEM128, ZSCAN29, MAGEB6, DIDO1, AQP4, RHOT1, MATN3, USP34, CD300LG, PLPPR1, NAP1L5, ISOC1, LAMP3,
CETN2, ZNF543, VPS29, CLHC1, ZNF530, C15orf32, C12orf75, L3MBTL1, LMO3, DDX21, ASB5, NEDD4, ZNF519, RAB8B, HPGDS, XCL1, ACOT13, ADO, SPSB4, XCL2, MITD1, ATF2, ABCA3, RNASE9, CFAP44,
CCDC62, LXN, ZNF426, P2RY13, BUB1, ZNF850, SLC4A8, ANXA4, EFR3A, GSTCD, SLC6A2, APPL1, FLT1, RIPOR3, RBMX, MID2, DISC1, RIPOR2, FFAR4, CASP6, RABL2B, RABL2A, SUZ12, SPRR1B, NEXN,
PSMA8, KDM3B, USP25, BPGM, TIMMDC1, ADK, TTLL1, ODF2, PARG, ZNF454, ZFAT, MAP1LC3B, TFPI2, TNFSF13B, KCTD4, GLYATL2, TRIM6-TRIM34, KGD4, ZNF229, FAM241A, PLBD1, PHTF2, PREX2, SLC35A5, MARK1,
ANKS1B, C5, TRIM34, AHI1, PDX1, HNRNPL, CDIN1, PABIR2, PIP5K1B, SEC23A, TRPC5, FPR2, REST, RBM12B, GRIP1, HOXD13, ZNF879, AVIL, SPTSSA, TNIK, LYPLA1, CTSZ, ADD1, CNGB3, OTUD4,
GRM1, ADAMTSL3, CYP1B1, CXCL5, ZDHHC21, ACTR2, COL13A1, SLC46A3, FADS1, FCF1, NARS1, MCTP2, NPHP1, LY75, CAPN10, AFAP1, CCDC40, CHCHD7, SERTM1, HORMAD1, CBX1, ZBTB34, ATP6V1C2, CEP128, CISD2,
OIP5, ZFTRAF1, HNMT, SHQ1, TPD52, HEPH, KIF1B, CCT8L2, TRPV1, RBIS, C9orf72, VAV3, C1orf116, C1orf56, ADAMTS9, ZNF837, DOCK4, CLTC, LOX, KLF10, LOC100130705, N4BP2L1, DYNLT5, PASK, HOGA1,
PCK1, CLINT1, SLC23A3, KIF23, SDHC, SNCAIP, MPZL2, KBTBD12, HTR2A, RAD54B, RFX6, SLC50A1, MAGI3, ITGA4, FMO5, CRISP1, SLC39A14, FBXL3, EPHB1, IMPG2, ZNF559-ZNF177, ZIC5, CRB3, PGBD2, ERG28,
COBL, PHF20L1, AKR7A2, PIGK, STARD4, GOLPH3L, NHLRC3, ELAPOR1, MZT1, TMEM255A, IRAK1BP1, PLEKHA1, VEZF1, ZNF177, CTAGE1, PTPN13, LAMC1, CCNB1, POU5F1B, SENP8, RDX, NEFH, NKAPL, THAP1, ITGAD,
TMEM121B, FZD8, ACER3, C8orf48, WNK3, OSBPL8, TDRD6, TMEM243, RBM7, BZW1, CLEC4A, IFI44L, TRIP13, C18orf63, SFRP2, RMDN3, RNLS, IPO7, ANXA2R, SEPTIN8, ZCCHC4, CCR9, COL4A5, POU5F1, CMKLR2,
CDC42SE2, CYP20A1, SCD, NCKAP5, PICALM, NPY1R, RUFY1, CXCL11, FAABTP, XAF1, GIN1, MAGEB2, EXOC6, NT5E, SLC4A7, DZIP3, GLG1, RNF34, WDR12, MCIDAS, TSPAN13, DDX46, RAB14, RBM44, CCPG1,
KCNAB1, TCEA1, CLIC4, SCN7A, SCYL2, ATP7A, EVI2A, SEMA3A, PIWIL1, SPATS2, LSM1, OTOGL, JRKL, TBC1D1, INIP, CILK1, RGPD8, RGPD6, SDC2, PRDM2, HFM1, POLQ, OCLN, PDZK1, PRPS2,
OCA2, HMCES, ATG16L1, TOX3, ADAM28, CETN3, BIRC5, CECR2, RGPD5, SARAF, UTP23, HCN1, TRPS1, LAP3, C1orf162, COL3A1, DYNAP, TRIM13, GJA3, DTL, HGD, SUDS3, FEZ2, PLG, C6orf136,
HSFY1, GABRG2, ERCC4, BCL2L11, RGPD4, HDAC9, USP18, GCC2, PLK4, LARP7, PRCP, LMBRD1, CEP44, FAM219B, HSFY2, SASS6, PBXIP1, CDKN2B, FMNL2, ESCO1, DBX2, LSS, SEC14L1, MAN1A2, SH3KBP1,
POLR2M, SAFB2, IFT57, AKAP11, CFAP47, DTX4, FGF23, SAMD8, RPP30, HLCS, RAI14, MOXD1, PSME4, GCOM1, IREB2, PACC1, ZFTA, MAB21L1, XRRA1, CBLL1, HNRNPDL, DCDC2, EYS, PTGR3, MPHOSPH8,
PLCH1, PCDH20, TRDN, GLRA2, VAMP4, WT1, HS6ST3, CIC, ATXN7, PWWP3B, FUNDC2, LIMS3, NOX1, ATP7B, RFX3, DUOX1, RTCA, FAM13C, UPK1B, STK35, MEOX1, GLIPR1L1, TRRAP, GABARAPL1, ARIH2,
SLC7A14, FZD2, ATP2B1, NAP1L4, GNAI1, SPATA12, SCN2A, KLHL23, NID1, ATP10A, MYB, ZPR1, RBM12, LIPH, PHOSPHO2-KLHL23, COPS3, SLC25A27, NDUFV3, PLD1, LYRM1, GCA, ZNF737, CNNM4, AGPAT5, LIMS4,
GFI1, LRP4, WDR5B, MYCT1, KCTD9, HTN1, C5orf24, PTN, SMIM21, TLR5, S100A11, PAXBP1, USF3, SCN1A, CAV1, FNBP4, GIMAP1, UGP2, ADGRF5, GOLGA7, ZNF502, TMEM213, TUSC3, GPANK1, LMAN1,
PADI4, STK32B, SPACA1, GDAP2, MTMR7, DIPK2A, TIGIT, LUC7L3, ACTR10, NRG1, GYS2, CDR2, DNAJC15, CPXM2, PLEKHM3, SLC2A5, SRSF12, SPHKAP, ANGPTL7, NAALAD2, DUSP6, TCF7L2, FKBP14, DMRTC1B, DGAT2,
SIRT1, FBXO9, SLC22A2, NSD2, DCK, CNTNAP3B, CARF, FBN1, SLC7A13, KRTAP4-9, CFAP68, DAND5, RAB4A, ADGRF2P, PLGLB2, PLGLB1, MAGEB1, MTFR1, AMBN, LAPTM4B, FAR1, SLC9A2, TNN, EDNRB, PWWP2A,
CAMK2D, PIK3C2A, R3HDM4, TRAPPC2, NOD2, ATP4B, ANKLE2, LOXL1, CD274, POPDC3, FER1L5, ALG13, SLC22A5, PIAS2, DMRTC1, C18orf54, RAP1B

Gene list: hsa-miR-3609
Link: http://www.targetscan.org/cgi-bin/targetscan/vert_70/targetscan.cgi?mirg=hsa-miR-3609
